manganese ion transmembrane transport
Candida parapsilosis CDC317, Gene Ontology annotations

A process in which a manganese ion is transported from one side of a membrane to the other by means of some agent such as a transporter or pore.

Identifier: GO:0071421
Synonyms: manganese ion membrane transport; transmembrane manganese transport
Parent terms: is a manganese ion transport; is a monoatomic cation transmembrane transport
Aspect: biological process
Evidence codes: IEA electronic annotation

Genes annotated directly (2):
- SMF12 (divalent metal ion transporter): acts upstream of or within, IEA
- PMR1 (Ca(2+)/Mn(2+)-transporting P-type ATPase): acts upstream of or within, IEA
